ZNF804A (zinc finger protein 804A)
Homo sapiens, ChEA3 tissue library, retina

Content: genes co-expressed with the factor in samples of this tissue

Co-expressed genes (299):
TSPYL4, RP11-79D8.2, ELAVL2, SNCA, NHLH2, TLE4, NELL2, POU6F2, MAB21L2, SQLE, ELAVL4, LRFN5, CHRNB3, ISL1, SALL2, GSTA4, MARCKSL1, KLHL1, CTNND2, SLC18A2, SATB1, RNF130, DTX4, NUS1P2, IRX2,
C14orf132, ALPK3, RCBTB2, CTC-278L1.1, CXCR4, HMGCS1, MACROH2A2, VANGL2, NSG1, EIF4EBP2, POU4F2, TFAP2D, UBE2E3, GPX7, ZNF618, FGFBP3, TMEM198B, RASSF10, NKAIN1, CNR1, SIX3, MEST, NAALAD2, MSANTD3-TMEFF1, EBF1,
LRRC55, EBF3, MAGED4, STMN2, MTSS1, ZFTA, TUBA1A, TOX, GRIA2, GAP43, TMEM254, PRSS46P, SLITRK5, ATOH7, RBP1, FNDC5, XPR1, TMEM132D, VPS41, TMEM178A, HMGCR, BCL9, FNBP1L, CALHM4, DYNLL2,
CENPVL1, RP11-141O19.1, P2RX3, ATAT1, STX7, MAGED4B, RFPL4B, DACH2, RADX, RP11-359E7.3, SLIT1, GPR173, TRO, ZHX2, SEMA4G, SCUBE3, FRRS1L, RALGDS, FAM131B, SMIM18, TMEM169, NAGK, PDCL3P4, NDST3, MLLT11,
IDI1, PANK1, TSPYL3, CCNA1, RELN, NRG3, RTL5, S1PR3, ZBTB5, CACNG4, VSIG10L, CERS6, LGR5, CNTN2, RABL2A, CALM2, GLDC, SLIT2, HEY1, REEP1, RP11-57G22.1, MAPK10, PTPRD, NUDT11, TRIB1,
AF186192.5, KLHL7, PWWP3B, TBPL1, CNTN3, CHST10, ZNF32, SERP2, SAA3P, CNIH2, CBLB, RSPH14, RP11-248C1.3, HSBP1, RP11-166N6.1, EFS, IPMKP1, FTOP1, CRABP1, SIT1, PLEKHA6, ONECUT2, FAR2, SPIN1, PAX6,
RP11-166N6.3, PATZ1, FZD5, GDF11, CYP2C8, ENOX1, NOVA1, ZNF711, SEPTIN3, RBM4B, ACAT2, CD24, ZDHHC11B, GNG2, FSTL4, SESTD1, SLC7A10, LINGO2, ADHFE1, KIF5C, PLEKHH1, EFNA5, CTD-2335O3.2, MTCYBP21, CD200,
TEX26, PLCH1, CUX2, PI4KAP2, CLEC18B, AGPAT4, TMSB15B, DPYSL5, ENKUR, MEX3A, PTCH1, ELAVL3, RNF5, GFOD3P, ZNF662, BNIP3P15, SEZ6L, CYCSP34, ULK2, DCX, FAM110B, ADCYAP1, ING4, RIMS3, IPO5P1,
ZDHHC11, SYT7, ZC2HC1A, ADAM11, KLHL9, ERV3-1, PIANP, DCHS1, RALGPS1, FYN, CNTN6, NDUFAF4P3, TRIM45, RP11-677M14.5, FANCF, PTPRO, TMTC4, MTND6P21, PTF1A, CNTN5, NOVA2, MAGEE2, FAM90A11, SHISA6, DCLK2,
H2BW2, ELMOD2, JAKMIP2, KCND2, HCRTR2, ZNF697, ACRBP, RP11-182J1.14, RBPMS2, PRPH, RMI1, TAC1, SMARCD3, WDR82, INA, FAM241B, CPNE9, RIT2, NWD2, RP11-599J14.2, HS3ST5, CBLN2, FXYD6, TMEM191C, ATP2C1,
ZKSCAN7, RNF2P1, RNF10P1, PCDHB15, INPP5F, CAVIN4, CFAP90, FOXN4, UBE2R2, COMMD2, TMSB15A, VDAC3, POU2F2, LLNLR-285B5.1, RWDD3, ELP1, STMP1, KLHL14, ARNT2, AC006116.22, STOX2, ZNF512, CEP68, LRRN3, PSD2,
EPHA6, IFT122, PLEKHG1, SLC35E2B, CEP41, GNAT3, GREB1, BHMT, DAAM1, CZIB, TDRP, ASXL3, TSTD2, CACHD1, GYG2, BCL7A, KLHDC10, MT-CO3, IFT27, FADS1, SEMA6A, SPSB4, ZNF22, MORN4
